nuclear microtubule
Candida dubliniensis CD36, Gene Ontology annotations

Any microtubule in the nucleus of a cell.

Identifier: GO:0005880
Parent terms: is a microtubule; part of nucleus
Aspect: cellular component
Evidence codes: IEA electronic annotation

Genes annotated directly (1):
- CD36_10560 (microtubule-binding protein): located in, IEA
